Compounds and their targets, DGIdb
Organism: Homo sapiens

US10179791, Compound 176: S1PR3 (TTD)
US8524917, 60: S1PR3 (TTD)
US8524917, 12: S1PR3 (TTD)
US8563594, 152: S1PR3 (TTD)
US9181182, 34: S1PR3 (TTD)
US9216972, 61: S1PR3 (TTD)
US9216972, 67: S1PR3 (TTD)
US9670220, 33: S1PR3 (TTD)
US9670220, 77: S1PR3 (TTD)
CYM-5541: S1PR3 (agonist, modulator; GuideToPharmacology)
(S)-FTY720-PHOSPHATE: S1PR3 (agonist; GuideToPharmacology)
TY-52156: S1PR3 (inhibitor; GuideToPharmacology)
SPM-354: S1PR3 (inhibitor; GuideToPharmacology); S1PR1 (inhibitor; GuideToPharmacology)
COMPOUND 5C [PMID: 27894870]: S1PR4 (agonist; GuideToPharmacology)
PHYTOSPHINGOSINE 1-PHOSPHATE: S1PR4 (agonist; GuideToPharmacology)
CYM-50308: S1PR4 (agonist; GuideToPharmacology)
SLB736: S1PR4 (agonist; GuideToPharmacology)
DIHYDROSPHINGOSINE 1-PHOSPHATE: S1PR4 (agonist; GuideToPharmacology); GPR63 (agonist; GuideToPharmacology)
CYM-50358: S1PR4 (inhibitor; GuideToPharmacology)
RP-101075: S1PR5 (agonist; GuideToPharmacology); S1PR1 (agonist; GuideToPharmacology)
COMPOUND 15 [PMID: 33738061]: S1PR5 (inhibitor; GuideToPharmacology)
B27PD: SAG (TdgClinicalTrial)
SPLICEOSTATIN-A: SAP130 (DTC); SF3B2 (DTC); CXCR4 (DTC)
ARAMCHOL: SCD (TTD)
TIOCARLIDE: SCD (TTD)
MK-8245: SCD (TTD); SLCO1B3 (DTC); SLCO1B1 (DTC)
MECASERMIN: SCGB1A1 (NCI); GCG (NCI); IGF1R (agonist; ChEMBL, GuideToPharmacology, TEND, TTD, TdgClinicalTrial)
BENZOCAINE: SCN10A (TEND, TdgClinicalTrial); CYP1A2 (DTC); XK (TTD)
VX-150: SCN10A (TTD)
VX-128: SCN10A (TTD)
PF-04531083: SCN10A (blocker; ChEMBL)
PF-01247324: SCN10A (blocker; GuideToPharmacology, TTD)
SUZETRIGINE: SCN10A (inhibitor; GuideToPharmacology)
PF-04885614: SCN10A (inhibitor; GuideToPharmacology); KCNH2 (inhibitor; GuideToPharmacology); SCN8A (inhibitor; GuideToPharmacology)
CANGITOXIN II: SCN1A (inhibitor; GuideToPharmacology)
HUWENTOXIN IV: SCN2A (inhibitor; GuideToPharmacology)
PROTOXIN II: SCN2A (inhibitor; GuideToPharmacology); SCN5A (inhibitor; GuideToPharmacology)
Aryl carboxamide derivative 2: SCN3A (TTD); SCN5A (TTD); SCN9A (TTD)
Aryl carboxamide derivative 1: SCN3A (TTD); SCN5A (TTD); SCN9A (TTD)
Pyrimidine derivative 1: SCN3A (TTD); SCN9A (TTD)
